# Abnormal reflex

Organism: Homo sapiens
Source: Human Phenotype Ontology gene annotations
Further genes annotated only to more specific terms: 1237

Any anomaly of a reflex, i.e., of an automatic response mediated by the nervous system (a reflex does not need the intervention of conscious thought to occur).

Genes in whose patients this phenotype was looked for and not seen (5):
- CACHD1 (cache domain containing 1): Davis-Wells syndrome (OMIM:621566, 0/2)
- ATP2A1 (ATPase sarcoplasmic/endoplasmic reticulum Ca2+ transporting 1): Brody myopathy (OMIM:601003, 0/5)
- GON4L (gon-4 like): Li-Takada-Miyake syndrome (OMIM:621212, 0/1)
- SCN4A : paramyotonia congenita of Von Eulenburg (OMIM:168300, 0/1)
- COX18 : mitochondrial complex IV deficiency nuclear type 25 (OMIM:621487, 0/1)

Identifier: HP:0031826
Parent terms: is a Abnormality of movement
Child terms with annotated genes: Diminished deep tendon reflex (642); Hyperreflexia (805); Primitive reflex (29); Abnormal superficial reflex (313); Abnormal postural reflex (2)
